Organism: Mus musculus
Source: Enrichr library MGI Mammalian Phenotype Level 4 2024
Set type: genes associated with a phenotype
Resource: http://www.informatics.jax.org/

Genes (24):
- Kcnu1 (potassium channel, subfamily U, member 1)
- Plcd4 (phospholipase C, delta 4)
- Smcp (sperm mitochondria-associated cysteine-rich protein)
- Taldo1 (transaldolase 1)
- Prss21 (serine protease 21)
- Oaz3 (ornithine decarboxylase antizyme 3)
- Prnp (prion protein)
- Emc10 (ER membrane protein complex subunit 10)
- Nectin2 (nectin cell adhesion molecule 2)
- Odf1 (outer dense fiber of sperm tails 1)
- Kpna4 (karyopherin subunit alpha 4)
- Iftap (intraflagellar transport associated protein)
- Mtmr14 (myotubularin related protein 14)
- Fyn (Fyn proto-oncogene, Src family tyrosine kinase)
- Prnd (prion like protein doppel)
- Cst8 (cystatin 8 (cystatin-related epididymal spermatogenic))
- Reep6 (receptor accessory protein 6)
- B4galt1 (UDP-Gal:betaGlcNAc beta 1,4- galactosyltransferase, polypeptide 1)
- Cplx1 (complexin 1)
- Slc26a8 (solute carrier family 26, member 8)
- Atp8b3 (ATPase, class I, type 8B, member 3)
- Glra1 (glycine receptor, alpha 1 subunit)
- Glrb (glycine receptor, beta subunit)
- Pfn4 (profilin family, member 4)

Gene set: Impaired Acrosome Reaction MP:0004542
